Organism: Homo sapiens
Source: miEAA, miRTarBase mature

microRNAs (24):
hsa-miR-129-5p, hsa-miR-1295b-3p, hsa-miR-1304-3p, hsa-miR-181a-5p, hsa-miR-182-3p, hsa-miR-192-5p, hsa-miR-215-3p, hsa-miR-215-5p, hsa-miR-26a-5p, hsa-miR-329-3p, hsa-miR-362-3p, hsa-miR-3664-5p, hsa-miR-375-3p, hsa-miR-3941, hsa-miR-4639-3p, hsa-miR-4796-5p, hsa-miR-5007-5p, hsa-miR-500b-3p, hsa-miR-6773-3p, hsa-miR-6794-3p, hsa-miR-6844, hsa-miR-6879-3p, hsa-miR-744-5p, hsa-miR-8055

microRNA set: SLC35B4
